Organism: Aspergillus nidulans FGSC A4
Source: Gene Ontology annotations
Aspect: biological process
Evidence codes: IEA electronic annotation

Genes annotated directly (2):
- aptA: involved in, IEA
- mdpG: involved in, IEA

Further genes annotated to more specific terms (26):
aptC, qutB, rsmA, xptC, ANIA_06445, cicE, ANIA_06443, xptA, ANIA_06444, cicH, mdpB, mdpE, mdpD, ANIA_06448, aflR, napA, stcA, mdpK, aptB, ANIA_06446, mdpL, ayg1, orsB, qutE, orsA,
mdpF

GO term: phenol-containing compound biosynthetic process
The chemical reactions and pathways resulting in the formation of a phenol, any compound containing one or more hydroxyl groups directly attached to an aromatic carbon ring.
Identifier: GO:0046189
Synonyms: phenol-containing compound anabolism; phenol-containing compound biosynthesis; phenol-containing compound formation; phenol-containing compound synthesis
Parent terms: is a biosynthetic process; is a phenol-containing compound metabolic process
Child terms with annotated genes: catechol-containing compound biosynthetic process (3); asperthecin biosynthetic process (6); melanin biosynthetic process (1); cichorine biosynthetic process (7); emodin biosynthetic process (1); o-orsellinic acid biosynthetic process (3); F-9775A biosynthetic process (2); F-9775B biosynthetic process (2); emericellin biosynthetic process (1); shamixanthone biosynthetic process (4); monodictyphenone biosynthetic process (9)
